helicase activity
Saccharomyces cerevisiae S288C, Gene Ontology annotations

Catalysis of the reaction: ATP + H2O = ADP + phosphate, to drive the unwinding of a DNA or RNA helix.

Identifier: GO:0004386
Synonyms: ATP-dependent helicase activity
Parent terms: is a nucleic acid conformation isomerase activity; is a catalytic activity, acting on a nucleic acid; is a ATP-dependent activity
Child terms with annotated genes: DNA helicase activity (41); RNA helicase activity (44); DNA/RNA helicase activity (6)
Aspect: molecular function
Evidence codes: EXP inferred from experiment; IBA biological aspect of ancestor; IDA direct assay; IEA electronic annotation; IMP mutant phenotype; ISS sequence or structural similarity

Genes annotated directly (12):
- IRC20 (E3 ubiquitin-protein ligase IRC20): enables, ISS PMID:10077188
- MCM4 (MCM DNA helicase complex subunit MCM4): enables, EXP PMID:13679365; IEA
- SLH1 (RNA helicase): enables, IMP (part of ribosome disassembly) PMID:32203490; IEA
- STH1 (RSC chromatin remodeling complex ATPase subunit STH1): enables, IDA PMID:12183366
- YEL077C (Y' element ATP-dependent helicase): enables, ISS PMID:9837911
- YHL050C (uncharacterized protein): enables, ISS PMID:9837911
- YIL177C (Y' element ATP-dependent helicase): enables, ISS PMID:9837911
- YJL225C (Y' element ATP-dependent helicase): enables, ISS PMID:9837911
- YLL066C (Y' element ATP-dependent helicase): enables, ISS PMID:9837911
- YLL067C (Y' element ATP-dependent helicase): enables, ISS PMID:9837911
- YML133C (Y' element ATP-dependent helicase): enables, ISS PMID:9837911
- YRF1-8 (Y' element ATP-dependent helicase protein 1 copy 8): enables, ISS PMID:9837911

Genes annotated directly: enables, IEA (14):
- ECM32 (RNA helicase)
- HCS1 (ATP-dependent 5'-3' DNA helicase HCS1)
- SGS1 (ATP-dependent DNA helicase SGS1)
- DBP3 (RNA-dependent ATPase DBP3)
- MCM6 (MCM DNA helicase complex subunit MCM6)
- NAM7 (ATP-dependent RNA helicase NAM7)
- DED1 (DEAD-box ATP-dependent RNA helicase DED1)
- RAD3 (TFIIH/NER complex ATP-dependent 5'-3' DNA helicase subunit RAD3)
- DBP1 (putative DEAD-box ATP-dependent RNA helicase DBP1)
- DBP2 (DEAD-box ATP-dependent RNA helicase DBP2)
- DNA2 (bifunctional ATP-dependent DNA helicase/ssDNA endodeoxyribonuclease DNA2)
- SEN1 (DNA/RNA helicase SEN1)
- BRR2 (ATP-dependent RNA helicase BRR2)
- CHL1 (DNA helicase)

Genes annotated directly: enables, IBA (5):
- DHR2 (RNA helicase)
- PRP2 (DEAH-box RNA-dependent ATPase PRP2)
- ECM16 (ATP-dependent RNA helicase ECM16)
- PRP43 (DEAH-box ATP-dependent RNA helicase PRP43)
- YLR419W (RNA helicase)

Shown not to apply (1):
- RAD5 (DNA helicase RAD5)

Further genes annotated to more specific terms (61):
- DBP5 (ATP-dependent RNA helicase DBP5)
- SRS2 (DNA helicase SRS2)
- YRF1-6 (Y' element ATP-dependent helicase protein 1 copy 6)
- EST3 (telomerase subunit EST3)
- MAK5 (ATP-dependent RNA helicase)
- SSL2 (TFIIH/NER complex ATPase/helicase subunit SSL2)
- FAL1 (ATP-dependent RNA helicase FAL1)
- PRP16 (DEAH-box RNA helicase PRP16)
- DBP10 (ATP-dependent RNA helicase DBP10)
- YKU80 (ATP-dependent DNA helicase YKU80)
- YRF1-3 (Y' element ATP-dependent helicase protein 1 copy 3)
- RAD6 (E2 ubiquitin-conjugating protein RAD6)
- SKI2 (SKI complex RNA helicase subunit SKI2)
- MPH1 (3'-5' DNA helicase)
- TIF2 (translation initiation factor eIF4A)
- PRP28 (mRNA splicing protein PRP28)
- PIF1 (DNA helicase PIF1)
- YRF1-5 (Y' element ATP-dependent helicase protein 1 copy 5)
- PRP22 (DEAH-box ATP-dependent RNA helicase PRP22)
- YRF1-1 (Y' element ATP-dependent helicase protein 1 copy 1)
- SPB4 (ATP-dependent RNA helicase SPB4)
- DBP8 (ATP-dependent RNA helicase DBP8)
- SPP382 (mRNA splicing protein SPP382)
- DHH1 (DExD/H-box ATP-dependent RNA helicase DHH1)
- DBP7 (putative ATP-dependent RNA helicase)
- SUB2 (ATP-dependent RNA helicase SUB2)
- RRP3 (RNA-dependent ATPase RRP3)
- MTR4 (ATP-dependent RNA helicase MTR4)
- ROK1 (RNA-dependent ATPase ROK1)
- YPR204W (Y' element ATP-dependent helicase)
- MCM2 (MCM DNA helicase complex subunit MCM2)
- YRF1-4 (Y' element ATP-dependent helicase protein 1 copy 4)
- YRF1-2 (Y' element ATP-dependent helicase protein 1 copy 2)
- PAP2 (non-canonical poly(A) polymerase PAP2)
- DBP9 (ATP-dependent DNA/RNA helicase)
- DBP6 (putative ATP-dependent RNA helicase DBP6)
- PFK2 (6-phosphofructokinase subunit beta)
- RAD5 (DNA helicase RAD5)
- DRS1 (putative ATP-dependent RNA helicase)
- RVB1 (RuvB family ATP-dependent DNA helicase pontin)
- HCA4 (RNA-dependent ATPase HCA4)
- HMI1 (ATP-dependent 3'-5' DNA helicase)
- IRC3 (double-stranded DNA-dependent ATPase)
- MRH4 (ATP-dependent RNA helicase)
- HFM1 (DNA helicase)
- TIF1 (translation initiation factor eIF4A)
- AIR2 (TRAMP complex RNA-binding subunit)
- MGS1 (ssDNA-dependent ATPase MGS1)
- RVB2 (RuvB family ATP-dependent DNA helicase reptin)
- RRM3 (DNA helicase)
- MCM5 (MCM DNA helicase complex subunit MCM5)
- SUV3 (ATP-dependent RNA helicase SUV3)
- YKU70 (ATP-dependent DNA helicase YKU70)
- MSS116 (ATP-dependent RNA helicase)
- PRP5 (DEAD-box RNA helicase PRP5)
- MCM3 (MCM DNA helicase complex subunit MCM3)
- MCM7 (DNA replication licensing factor MCM7)
- HAS1 (ATP-dependent RNA helicase HAS1)
- YRF1-7 (Y' element ATP-dependent helicase protein 1 copy 7)
- RAD18 (E3 ubiquitin-protein ligase RAD18)
- HRQ1 (ATP-dependent 3'-5' DNA helicase)
